Disease: Chronic iridocyclitis
Species: Homo sapiens
Database: DisGeNET, all sources
UMLS: C1510449
Class: Disease or Syndrome

Score below 0.1, mostly text-mined (6):
- HLA-DQA1 (major histocompatibility complex, class II, DQ alpha 1)
- HLA-DRB1 (major histocompatibility complex, class II, DR beta 1)
- HLA-DQB1 (major histocompatibility complex, class II, DQ beta 1)
- IFNB1 (interferon beta 1)
- MDM2 (MDM2 proto-oncogene)
- RBM45 (RNA binding motif protein 45)
